microRNA set: SCN5A
Species: Homo sapiens
Database: miEAA, miRTarBase mature

microRNAs (1):
- hsa-miR-192-5p
